Organism: Canis lupus familiaris
Source: Gene Ontology annotations
Aspect: molecular function
Evidence codes: IEA electronic annotation

Genes annotated directly (2):
- CACNA1D (calcium voltage-gated channel subunit alpha1 D): enables, IEA
- CACNB2 (calcium voltage-gated channel auxiliary subunit beta 2): contributes to, IEA

Further genes annotated to more specific terms (1):
- CACNA2D1 (calcium voltage-gated channel auxiliary subunit alpha2delta 1)

GO term: voltage-gated calcium channel activity involved in cardiac muscle cell action potential
Enables the transmembrane transfer of a calcium ion by a voltage-gated channel across the plasma membrane of a cardiac muscle cell that contributes to the depolarization phase of an action potential. A voltage-gated channel is a channel whose open state is dependent on the voltage across the membrane in which it is embedded.
Identifier: GO:0086007
Parent terms: is a voltage-gated calcium channel activity
Child terms with annotated genes: voltage-gated calcium channel activity involved in AV node cell action potential (1); voltage-gated calcium channel activity involved in bundle of His cell action potential (1); voltage-gated calcium channel activity involved SA node cell action potential (1)
